# GOBP_REGULATION_OF_TRIGLYCERIDE_METABOLIC_PROCESS

Organism: Homo sapiens
Source: MSigDB 2026.2.Hs, GO biological process

regulation of triglyceride metabolic process

Members (41):
APOA4, TMX1, DAGLB, CIDEB, CIDEC, SCARB1, APOH, PRKACA, SIRT1, DGAT2, SREBF1, PANK2, THRSP, SORL1, MIR192, MBOAT7, C3, LDLR, SIK1, CNEP1R1, ABHD5, APOC2, MIR29B1, APOC1, APOC3,
APOA5, MFSD2A, KAT5, NR1H3, SLC27A1, CTDNEP1, MIR30C1, PLIN1, MIR548P, GPLD1, FBXW7, PLIN5, GNB3, NR1H2, PAK4, PNPLA2

Exact source: GO:0090207
